FUBP1
Homo sapiens, Harmonizome dataset Pathway Commons Protein-Protein Interactions

far upstream element (FUSE) binding protein 1. The protein encoded by this gene is a single stranded DNA-binding protein that binds to multiple DNA elements, including the far upstream element (FUSE) located upstream of c-myc. Binding to FUSE occurs on the non-coding strand, and is important to the regulation of c-myc in undifferentiated cells. This protein contains three domains, an amphipathic helix N-terminal domain, a DNA-binding central domain, and a C-terminal transactivation domain that contains three tyrosine-rich motifs. The N-terminal domain is thought to repress the activity of the C-terminal domain. This protein is also thought to bind RNA, and contains 3'-5' helicase activity with in vitro activity on both DNA-DNA and RNA-RNA duplexes. Aberrant expression of this gene has been found in malignant tissues, and this gene is important to neural system and lung development. Binding of this protein to viral RNA is thought to play a role in several viral diseases, including hepatitis C and hand, foot and mouth disease. Alternative splicing results in multiple transcript variants. [provided by RefSeq, Dec 2014] (NCBI Entrez Gene Database, 8880)

Link: http://www.ncbi.nlm.nih.gov/gene/8880
Set type: interacting protein
Association: protein-protein associations from low-throughput or high-throughput protein-protein interaction data
Measurement: association by data aggregation

Genes (1663):
CFL1 GTF3C2 ARCN1 AK2 RBM22 DBR1 IGF2BP2 AIFM1 TLE1 SYNE1 EML4 SEPTIN2 APOE MED4 PSMD2 QKI NACA LSM4 WDR18 DDX42 EHD4 ANXA11 CHD8 MRPS12 POLRMT
PNPLA6 DHCR24 RAB35 PKM UBE2O PDIA4 MCM2 TPM1 LUC7L2 SMARCA2 PGAM1 GNA14 NOP56 PLS1 PSMA1 POLR3D RBM26 EPS15 RPS4X TRMT6 BLM SGPL1 MAP2K3 CLTA SUGT1
TPR UBXN1 SPATS2L CIRBP TJP1 RPS3A KIF21A AGBL1 YWHAB IGF2R TRIP13 SREK1 MRPL48 MRPL40 EIF2AK2 RPL30 RPLP1 ITGA2 RANBP2 THRAP3 MYO1E PDCD6 HNF4A PSMD11 LIG3
RPS4Y2 SHROOM3 FERMT3 KLC4 SDCBP DHX36 NCOR1 PSME3 GRB2 GTPBP1 STAU1 GLMN EIF3C CKAP4 GTF2H1 PCBP1 EIF4B ADD3 PPA1 U2AF1 COPA SRC NSUN2 MARCKS MYL12B
NUP155 MTHFD1 MYH9 MYH14 VCL KIF2C CAMSAP3 TAF15 PLRG1 FAM120A ALYREF HSPD1 PUM1 GRSF1 RPS6 PUM2 ETV6 SNRPA SF1 MATR3 RUVBL2 POLR2C RFC3 MAP2K2 GNAI3
PFKP GPATCH4 PGK1 CHCHD1 IST1 CHD3 SERBP1 RPS2 USP22 SRRM2 DNAJC9 POLE ZNF638 EXOC1 IMPDH2 CHLSN AUH STRBP TUBB ACP1 PDLIM7 LRRC47 TSR1 ETF1 HNRNPH1
CD2AP HMGB1 DTYMK VAPA MRPL22 TSLIG3A TUBB4B PSMC3 HNRNPLL RPS3 GEMIN6 MDH2 XAB2 COPB2 LSM14A CD9 BCAS2 HSPA5 THOC1 SNRNP40 TOP1 HNRNPC RTCB LRRC40 SLC3A2
NPLOC4 SMC4 MVB12A TSG101 GTF3C1 UCHL5 PRKCI SNCG SMARCAD1 DDRGK1 PYGB POP4 WAPL MRPL18 PAK4 ESRP2 LSM6 YBX3 RPS25 PRDX6 ARF5 SRSF3 FAR1 RFC1 TACSTD2
MRPL42 POLR2D NMT1 HEXIM2 PPP2R1A UCK2 KRT2 CDC23 PABPN1 BCLAF1 RPL19 MAPK8 SNU13 NSUN4 LIN28B RAD21 CAND1 TRMT61A CHCHD3 U2SURP AGR2 DDX19A NSF PEG10 INPPL1
TECR CSE1L SLTM RPL18A COPB1 ALDOA RFC2 CKAP5 PGD CHERP DSP PSMA7 RACGAP1 GRPEL1 GTF2E1 RACK1 YARS2 MAP2K7 NACC1 CAPRIN1 NOB1 EXOC3 CLTC ACSM3 TPT1
UBA5 RNMT ACO2 RPL36A PRP4K KTI12 H2BC13 EIF2S3 HSPA1B MICU1 FIP1L1 SERPINH1 PRKDC ATP6V1B2 TUBB3 UPF1 FXR1 TUBA3E PTGES3 LGALS1 ATP5F1A USP39 POLG2 RAB5C RPN1
AP3S1 EPB41L1 TUFM TUBA4A MTREX SLX9 ATP5F1B NIBAN2 FERMT1 CERS2 GRB7 ROCK2 ANXA3 CDK3 DDX20 IQGAP1 HNRNPH3 PCNA MRPL43 ZC3H11A LASP1 C19orf53 RPL22 LGALS4 RPS6KB2
DES ERP29 AP1B1 KPNB1 LIN7C ACTR1A RTCA ACAT1 COPS5 LUC7L POLR2I MBD3 MAP7 ANXA2 BPNT1 SQSTM1 EPPK1 RBBP7 RAP2B BUB1 ZNF326 MPHOSPH10 PRRC2C NUDC CSTF2
DDX18 PRRC2A IPO7 SYNCRIP DDX6 PRPF6 PARP4 RPS24 TIMM9 ESF1 POLDIP3 VSNL1 TUBB6 RAB7A POLR3A KIFBP PTBP1 YTHDF1 ACACA PPIB NTPCR RBBP4 DHX15 MRPL2 H1-0
LARS1 OLA1 DARS1 S100A2 ANP32B RPS5 TBL2 STOM XRN2 ANXA1 HSP90AB1 HKDC1 RPL3 MRPS17 ORC2 MSH6 LAD1 EXOC7 GAR1 CAD SMARCA4 METTL13 CAPZB CCDC59 CS
KIF11 GEMIN5 ANKHD1 ADD1 SF3B3 COLGALT1 SRSF11 DHX8 DDX3X ASF1A RPS7 POLR1C MYH11 RBM45 HNRNPAB CLPB TAF12 UBE2M SEC23B RPS26 CRK RPS8 BABAM1 NOA1 PLK1
SMC3 MTDH TRMT2A EFTUD2 TUBA1C TRMT112 RFC4 GMPS HIRA NADSYN1 SRP14 EXOSC10 THOC2 NOP14 PI4KA CDC42 CCDC86 SDAD1 KIF5B CSTF1 PELP1 RPL37 DNM1L MTHFD1L SUMO1
CBS RASAL3 SF3A2 SLC27A2 SNRPG MYO18A EIF3F GNL2 GOLGA7 NCAPH HSD17B10 HNRNPU DDX21 PAICS RPL7 ECPAS CDK2 HADHB METTL16 ATIC BOLA2 CNOT1 NOP9 ILK SCYL2
TKFC SUPT4H1 MSH3 ZC2HC1A RAN RIOK1 HNRNPM IQGAP3 AHNAK DDX41 G3BP2 KAT2A HDAC2 ARPC3 GPA33 MRPS16 THBS1 KDM1A S100A11 SEPTIN9 SNRPD1 PYCR1 MYO1B NDUFS1 UFL1
ISG20L2 RAB2B XPOT PUS1 FASN MARK2 HARS1 SF3B4 INTS1 MAGED2 PMVK XRCC6 CDC5L RPLP0 BUD31 TPM3 EIF2S2 C11orf58 MTFMT HK2 ITGB1 HNRNPUL2 MAP4 NUF2 PRMT1
SCAP PRMT5 KRT6A METTL1 NELFB COG4 RUVBL1 NIPSNAP1 CCDC124 EPN1 CNN2 ESYT1 CD81 CPSF2 TFRC RAB14 NCAPG TMX1 DBN1 MAPK14 TSN PFKL ZW10 DEPDC7 LSM12
CYFIP1 MRPS35 SAR1B G3BP1 DHRS2 DNAJC7 SNRPE CDC16 MARK3 MRPL15 LYZ CAPNS1 CRKL YWHAZ UBC NME4 PCF11 RBM17 UBL5 SRRM1 MRPL38 RPL24 ANXA7 NR2C2 RECQL
TCERG1 SCRIB COPS8 RTRAF GNE RCOR1 ATXN2L RIF1 NUP214 HADHA CUL2 ACTG1 SCP2 RAMAC LYAR IMP3 POLR2A MYO6 SSR4 EFHD2 SART3 HSPE1 RCC2 CAPN1 GPKOW
BZW2 DDOST OAT EEFSEC ARAP1 API5 CCT4 PATL1 SPTBN1 IK PTBP3 RPS27 HSPA9 ATP5PD NOC4L HNRNPDL H1-3 GALK1 FUBP3 SNX2 UBQLN1 MRPS11 DHX30 PRDX2 MYDGF
SMC1A SNRPB2 PDHA1 RRS1 PUF60 CHMP2A FSCN1 SLIRP RAB5B CPSF1 NOC2L RAB11B TFB2M IPO5 HS2ST1 PUM3 ACLY ATF2 LONP1 S100A7 RPP38 RPL4 AQR S100A8 HNRNPA3
AKAP8 RPS18 CSK EIF4A1 SART1 TARS2 LYPLA1 TXNDC5 MRPS9 CPSF3 CAVIN1 UQCRC1 CRMP1 NAPA NOLC1 EPB41 RXRB QARS NUSAP1 MYO1F PSMC2 ACTC1 SRSF9 PURA TBC1D15
VCP PSMD12 RAB11A DCTN1 BUD23 AFDN SMARCE1 MYBBP1A PARVB USP48 MRPL19 DMAP1 DDX47 PWP1 KRT8 CAPZA2 HNRNPD ITSN2 SUPT16H HMGB2 RPS11 ACSS2 UBL4A SRPRA DDX19B
MRPL12 ACTR2 RPL23A ZFP91 NARS1 FCF1 XPO1 CCT8 SLC25A5 GEMIN7 HUWE1 MCM3 NIPBL DHX9 DIDO1 RFC5 PARP1 FARP1 RPL13A DDX28 KIF4A GUF1 ZC3H4 NUFIP2 IGF2BP1
HARS2 DIS3L2 PABPC4 BLVRB IARS1 UTP3 UNC45A SYK SMARCAL1 CCT7 SSBP1 ACTR3 DDX54 RPL23 TDRD5 COPG2 SRP72 ITGA4 YWHAE CCT2 MSN KIDINS220 FYTTD1 DAZAP1 MAP4K4
ACIN1 TRMT61B ANLN XPO6 PLIN3 LRPPRC MARS1 GANAB EPS15L1 ERI1 LDLRAP1 CACYBP TRIM25 CHEK1 SNW1 VTA1 CTSD EMG1 GART EIF3H MYL6B APBB1IP NUP188 SYMPK POP5
TARS1 MEMO1 EED KRT19 XPO7 ARF4 VDAC2 COPS7B ILF2 PLOD3 SNRPD3 CDC27 MORF4L2 CPSF6 NUDT16 ITGA5 PKP3 HNRNPH2 GTF2B POLD1 PARVA GRWD1 MRPS18C BYSL HEXIM1
ERH VAC14 SMURF2 ANPEP MORF4L1 DARS2 PHF3 TSLIG3C WDR5 ATP5ME HNRNPA0 AP2B1 SND1 BCL7C HACD3 OXSR1 COPG1 LYPLA2 STAG1 RPL15 KIFC1 YWHAG STON2 ST13P4 EIF4G2
NXF1 RPS10 LSM1 RPL17 GNB2 TFPI NOP16 MROH1 EHHADH H2BC17 PTPN23 TOX4 PCMT1 RING1 ADNP UBE2NL PAXIP1 TOMM34 HTATSF1 HNRNPL LMNA UBA52 S100A10 HNRNPF ERLIN1
PHB1 GEMIN4 POLR3E MRPS26 FLOT1 EEF1D RTN4 CRYBG1 XPO5 YTHDF2 RNASEH1 FLNB EEF1A1 NCOR2 PAFAH1B3 KRT7 GLUD2 DNMT1 MBNL1 MLKL DDX23 FGFBP1 SRP19 DNM2 NEDD4
TALDO1 TAGLN2 ACSL4 GTPBP10 RPA1 KRT18 NAP1L1 POLR2E FH RBM42 SRSF4 EIF4H MRPL16 IMMT COPS2 ACTN1 RBM10 EIF2S1 USP7 ME2 IGHG1 AP3B1 PNO1 GLRX3 GP1BB
AURKB EXOC2 APEX1 SHMT2 ATP5F1D NOP53 CDK2AP1 ERO1A SLC25A3 EIF3D CHMP4B CLIC1 IPO4 MCM5 HMGB3 CUL3 PYCR3 RPL38 CANX POLD3 SETX ZCCHC3 DRG1 SEC23A TTK
RBM27 CCT5 CALM1 ARPC4 SGTA CORO1C CSNK1A1 RPL11 MACROD1 HBS1L MRPL46 ZC3H14 PSMB2 GATAD2B NFIC TTC9C AURKA TTC39B ABCE1 SLC25A12 DPY30 TUBGCP2 COL17A1 TRUB1 TOE1
CLTCL1 UTP14A UBE2N MRPS27 RPS13 CUL1 PRKCA EXOSC5 UBA1 SRM SAFB2 PLEK2 RPS19BP1 GEMIN2 CMAS H1-1 FANCI MRPL32 RPS21 CTCF SNRPD2 TPM4 ILF3 BSG MACF1
ARF1 EXOSC7 RAB2A ANAPC1 IGF2BP3 CHD1L SMARCC1 EIF3B RPS15 NBN NIF3L1 MRPL11 H1-4 IFI16 SH3GL1 CBX3 AHCY NFATC2IP H1-2 INTS13 NME2P1 HNRNPA1 PRDX3 SCAF4 KCTD12
PNP ZNF787 VRK1 DDX46 TJP2 CTNNB1 RALY DDX39B PAK1 H4C6 PFKFB2 BTAF1 RPS19 ADAMTSL4 CCDC88C RBM19 DPF2 SRSF7 SUB1 CCT3 ATP1A1 TLN1 RBM12 SF3A3 MRTO4
RPS20 VARS1 U2AF2 LRWD1 GSDME YES1 MSI2 RPS14 SF3B2 SSB VDAC1 VPS35 EEF1G AKAP1 LAP3 PRDX5 PRPF8 SMN2 MAGT1 DLD HMGA1 MAP1S PLOD1 NCKAP1 DYNC1LI2
PLD3 SNRPA1 HELLS MRE11 EIF3A ZRANB2 KPNA2 GNL3 ESYT2 TP53 RPP30 PFKM VIM CALD1 EPB41L5 PHF5A SEC31A STMN1 RPL8 CDKN2AIP COBLL1 LARP4 COPS4 COPS7A CTTN
COG1 DIS3 ZC3HAV1 PNN SNX3 ABCF1 BABAM2 EXOSC6 NELFCD POLR1G CBL PRPS2 BRD8 CAPZA1 UBE2Q1 HBE1 SET EEF1E1 NAT10 CDC73 SMCHD1 EXOSC4 PDXK PTER PFDN2
ENAH RAC1 POLR2B RPSA RPS29 EPB41L2 MYO15B RPL10A XRCC5 MX1 SEH1L CMYA5 PABPC1 PLA2G4A LARP1 POLR3C NUP153 GULP1 CALU SNRPF ORC3 DECR1 VASP DIAPH1 MCM4
RRP12 FEN1 STRN3 NUP93 SMU1 LSM11 POLD2 SQOR SF3A1 EIF5A DHX38 PDCD10 ASPH EXOC5 TRAP1 PTCD3 KRT9 ASCC3 AFG2A WDR6 ACOT9 PIK3R2 A1CF SEC24C RPS17
MRPS34 HBA2 ARHGDIB BPIFC SPTAN1 TPI1 UBR4 ELMO1 SDHA ANXA5 AIMP2 TWF1 MDM2 SFXN1 NR2F6 COPZ1 C1QBP PCBP2 ACTB EIF4E KCNAB1 TMEM109 KPNA1 LDHA MACROH2A1
PSMA4 PSMC5 PPIL1 GTF3C3 SLC2A1 PSMD1 RAD18 UBAP2L TAOK1 PUS7 NCAPD2 MRPL9 DDX3Y ATP2A3 UQCRC2 NAA15 ELAVL1 FHOD1 SF3B5 MRPS18B EIF5B SNRPC TNPO1 YTHDC2 MPG
PES1 DHX37 CTSH ARPC2 ZCCHC8 DAP3 NR2F2 PRPF19 ACADVL TUBG1 CLP1 TYMS PRKAG1 PFN1 TUBGCP3 CFAP410 RPL32 PPP2R1B PIK3R4 SUPV3L1 CHTF18 STRAP EIF3M TSLIG3B GTF2I
COASY H3-4 HDLBP DDX39A ACTA2 GNB1L IQGAP2 GPN1 RPL27A COPS3 PDF CENPV RANGAP1 RARS2 RPUSD2 WDR36 NDUFA2 HSD17B4 PTRH2 EPRS1 NUP210 PIP4K2C SRSF5 SMC2 KIF2A
DNAAF5 LMNB1 ARHGAP1 BASP1 DNAH1 LSG1 AARS1 CCAR1 SRP54 UHRF1 TRIM28 RAB10 CCT6A RPS6KA4 MRPL41 PSMB1 ASCC2 CYC1 FMR1 RPS23 FNTB DHX16 AP2M1 TSLIG2 HIP1
CDK12 LUC7L3 FARSB TFAM EPS8L2 LSM7 ABT1 FBL SMG1 ARFGEF2 SRRT PPP1R10 PSMD3 DDX5 CPT1A HP1BP3 CDK9 RSL1D1 HNRNPK CPSF4 STAT3 DDX50 CD44 CAVIN3 NME1
HPSE PRDX1 CHD4 HSDL2 SOX15 KIF27 ANKRD17 CCDC22 ATRX POLR1A CDK1 SMARCD1 DOCK2 RHOC GATAD2A PIP4K2A AFG2B ALDH18A1 TMEM214 ANKRD30B CCNT1 MAPK3 CYCS RPL10 LDHB
PRPF40A CTNND1 SRP9 SRSF2 PSMC4 NDC80 MGME1 SNUPN GTF3C4 RPL12 RBM15 ZYX DYNC1H1 SARS1 PRPF31 SCAF11 EZR RAP1B ATAD3A RPL26L1 LSM2 CTNNA1 LTN1 PTCD1 HSP90B1
YTHDF3 AP2A1 UTP18 RPL6 SFPQ ARID1A KRT16 SHOC2 AHSG NOM1 H1-10 PPID EDC4 STARD10 MRPS31 HBG2 APMAP CAMK2G PLCD3 DDB2 PEG3 YY1 RAD50 PIN1 TMED10
RPLP2 ISY1 KNTC1 HNRNPUL1 GTF2E2 GVINP1 PHB2 CSTF3 RPL31 TMPO AIMP1 DDX17 GTF3C5 SMARCC2 OSBP H1-5 BZW1 DDX55 EIF4G1 NUCLEOLIN HSPH1 PPIF SRI MCM7 RPRD1B
TBL1XR1 MAPRE1 NUP37 NOC3L ZFR EEF2 FIG4 FUS HNRNPR ABCF3 RAC2 SEC31B KMT2D H2AC4 PKN2 ALKBH5 VCAM1 XRCC1 HSPA12A RNF2 ACO1 NDUFS3 ATP5PB MINPP1 NSRP1
ACTL6A PPP1CA DSTN LSM3 EMD BMS1 RPL7A YBX1 BUB3 CNP DOCK1 HBZ ATP5F1C RPS4Y1 CRYZ SSRP1 EIF3L IPO9 ATP5PO MRPS14 PGAM5 PSMC1 SNRNP200 WDR11 PPP1CB
LSM14B NUDT21 RARS1 PPP1CC PRPF3 CWF19L1 HSPB1 LRRC59 VARS2 CALR KARS1 TIA1 ARL2 STAT5B ATP2A2 FN1 DDX56 POP1 CAPG NELFA AARSD1 DUS3L CELF1 CAP1 VPS33B
RCC1 RPL27 ARHGEF2 RPL35 ASAH1 MAD1L1 PTPN1 RPL13 RPL18 DCTN2 CELF2 BRIX1 SMARCA5 ATP6V1H PPIA KHSRP RAVER1 TRIM56 PCM1 NARS2 EIF3G ZC3H15 DIAPH3 EXOC4 RPL5
PPIH VDAC3 EIF3K ESD STAT1 EIF3I GTPBP4 PDIA3 CSNK2B PUS7L TXN UPF2 PHGDH MAPK1 ARHGEF1 P4HB RANBP1 SF3B1 CUL4A GDI1 USP10 FANCD2 EEF1B2 SRSF1 ITGB4
PECR CHD7 TARDBP RPS9 SUPT5H MSH2 MYOC WIZ TRIM29 HK1 EIF4A3 PPIG MOGS CCNH GLS PDCD6IP RBM3 PPT1 RPS28 CCNB1 RPL36 PBXIP1 MED1 LARP4B PBRM1
NONO CSDE1 RPL21 MRPS2 CASP3 FLNC SMARCB1 MPO EIF3E SRSF6 RBM39 FLNA TRA2B RSU1 POLR2H NQO1 GSTP1 ARRB1 SERPINB1 MRM1 EBNA1BP2 HDAC1 RBMX HSP90AA1 LAMA5
TOP2A KHDRBS1 ATM PTPN11 MRPS23 DNAJC13 MVP ENO1 NELFE TAF9 ASF1B CNBP NME2 DDX1 EHD1 FKBP4 MYO1C SLC25A13 DKC1 PARN GSPT1 HSPA8 CPNE3 THUMPD1 PSPC1
MICU2 GEMIN8 YARS1 PGM1 UTP23 PLEC HBG1 TTLL12 POGZ TIAL1 GSTK1 NAA38 MTA2 DNAJA1 PPP5C ATR AP2S1 RPL26 RBM4 PSMD13 SERPINB6 SFN KCNAB2 PRPF4 GCN1
RAE1 MRPS28 DDX27 PATZ1 INTS12 SNRNP70 BAZ1A SRP68 MIF FASTKD2 HNRNPA2B1 BAG6 HLTF ACTN4 COG6 GAPDH MLH1 MYL6 TP53I3 PPIL4 CPSF7 NCAPD3 MARCKSL1 PNKP CES2
POLG DECR2 H3-3A LIMS1 BCAP31 MDN1 EWSR1 MRPS7 BUB1B TRIP12 SRPRB COPS6 MRPS15 RBM14 TUBB1 WDR33 NPM1 AKR7A2 MMP16 TCP1 VAMP8 BAG1 PSMD9 PSMC6 RPS12
NSUN5 STIP1 APRT SLC1A3 RPS15A RBBP5 G6PD PICALM HIP1R SEPTIN7 INTS3 HEATR1 SDHB
